# neuropil

Organism: Drosophila melanogaster
Source: Alliance of Genome Resources curated wild-type expression
Further genes annotated only to more specific terms: 740

Multi-cell component structure of the central nervous system consisting largely of neuron projections (tracts and synaptic neuropil domains) and associated glial cells. This corresponds to the part of the CNS that is enclosed by the cortex.

Genes expressed here (7):
- klg (klingon): (adult stage, immunohistochemistry) PMID:25855172
- Lkr (Leucokinin receptor): (adult stage, immunohistochemistry) PMID:12163486
- drpr (draper): (prepupal stage P3, immunohistochemistry) PMID:24361692; (prepupal stage P2, immunohistochemistry) PMID:24361692
- ced-6 (ced-6): (prepupal stage P3, immunohistochemistry) PMID:24361692; (third instar larval stage, immunohistochemistry) PMID:24361692; 2 more
- plum (plum): (prepupal stage P3, immunohistochemistry) PMID:23664613
- Galphas (G protein alpha subunit s): (embryonic stage 16, immunohistochemistry) PMID:11454767; (embryonic stage 15, immunohistochemistry) PMID:11454767
- miple1 (midkine and pleiotrophin 1): (early third instar larval stage, RNA in situ) PMID:25380037

Identifier: FBbt:00005139
Parent terms: is a multi-cell-component structure; part of central nervous system
Child terms with annotated genes: tract neuropil (171); synaptic neuropil (680)
